negative regulation of G2/MI transition of meiotic cell cycle
Schizosaccharomyces pombe, Gene Ontology annotations

Any signaling pathway that decreases or inhibits the activity of a cell cycle cyclin-dependent protein kinase to modulate the switch from G2 phase to MI phase of the meiotic cell cycle.

Identifier: GO:0110031
Parent terms: is a regulation of G2/MI transition of meiotic cell cycle; is a negative regulation of meiotic cell cycle phase transition; is a negative regulation of cell cycle G2/M phase transition
Regulates: negatively regulates G2/MI transition of meiotic cell cycle
Child terms with annotated genes: meiotic G2/MI DNA replication checkpoint signaling (3)
Aspect: biological process
Evidence codes: IBA biological aspect of ancestor; IMP mutant phenotype

Genes annotated directly (2):
- mik1 (M phase inhibitor protein kinase Mik1): involved in, IMP PMID:25492408; IBA
- wee1 (protein kinase Wee1): involved in, IMP PMID:25492408; IBA

Further genes annotated to more specific terms (3):
rad3, cds1, rad1
